Organism: Aspergillus nidulans FGSC A4
Source: Gene Ontology annotations
Aspect: biological process
Evidence codes: IBA biological aspect of ancestor; IMP mutant phenotype

Genes annotated directly (1):
- ANIA_02101 (protein migA): involved in, IBA | acts upstream of or within, IMP PMID:26272919

Further genes annotated to more specific terms (6):
nudG, nudF, ANIA_02247, nudE, ANIA_06323, ubx1

GO term: establishment of spindle localization
The directed movement of the spindle to a specific location in the cell.
Identifier: GO:0051293
Synonyms: establishment of spindle localisation; spindle positioning
Parent terms: is a microtubule cytoskeleton organization; is a establishment of localization in cell; is a spindle localization; is a establishment of organelle localization
Child terms with annotated genes: establishment of mitotic spindle localization (6); establishment of spindle orientation (4)
